# cell death: increased (acetic acid)

Organism: Saccharomyces cerevisiae S288C
Source: Saccharomyces Genome Database phenotype annotations

Genes whose perturbation gives this phenotype (3):
- GUP1 (O-acyltransferase): null, classical genetics, increase in acetic acid-induced cell death with 25% survival (CFU) after 3 hr incubation; reversed b PMID:30184078
- POR1 (porin POR1): null, classical genetics, increase in acetic acid-induced cell death with 15% survival (CFU) after 3 hr incubation; reversed b PMID:30184078
- TRM7 (tRNA methyltransferase TRM7): null, classical genetics, increased percentage of non-viable cells after acute exposure to acetic acid induced oxidative stres PMID:32053677

Parent terms: is a cell death: increased
